Organism: Drosophila melanogaster
Source: Gene Ontology annotations
Aspect: biological process
Evidence codes: IBA biological aspect of ancestor

Genes annotated directly: involved in, IBA (4):
- CG30103 (uncharacterized protein)
- CG42249 (uncharacterized protein)
- NT5E-2 (Ecto-5'-nucleotidase 2)
- veil (veil)

GO term: AMP catabolic process
The chemical reactions and pathways resulting in the breakdown of AMP, adenosine monophosphate.
Identifier: GO:0006196
Synonyms: AMP breakdown; AMP catabolism; AMP degradation
Parent terms: is a purine ribonucleotide catabolic process; is a purine ribonucleoside monophosphate catabolic process; is a AMP metabolic process
